# mitochondrial outer membrane translocase complex

Organism: Danio rerio
Source: Gene Ontology annotations
Aspect: cellular component
Evidence codes: IBA biological aspect of ancestor; IEA electronic annotation

A large complex of the mitochondrial outer membrane that mediates transport of proteins into all mitochondrial compartments.

Genes annotated directly (4):
- tomm6 (translocase of outer mitochondrial membrane 6 homolog (yeast)): part of, IEA
- tomm20b (translocase of outer mitochondrial membrane 20b): part of, IEA; IBA
- tomm5 (translocase of outer mitochondrial membrane 5 homolog (yeast)): part of, IEA; IBA
- tomm40 (translocase of outer mitochondrial membrane 40 homolog (yeast)): part of, IBA

Further genes annotated to more specific terms (1):
- mtx3 (metaxin 3)

Identifier: GO:0005742
Synonyms: mitochondrion outer membrane translocase complex
Parent terms: is a outer mitochondrial membrane protein complex
Child terms with annotated genes: SAM complex (1); TOM complex (1)
